detection of temperature stimulus
Arabidopsis thaliana, Gene Ontology annotations

The series of events in which a temperature stimulus (hot or cold) is received and converted into a molecular signal.

Identifier: GO:0016048
Synonyms: detection of temperature; detection of thermal stimulus
Parent terms: is a response to temperature stimulus; is a detection of external stimulus; is a detection of abiotic stimulus
Aspect: biological process
Evidence codes: IGI genetic interaction

Genes annotated directly (1):
- HTA11 (histone H2A 11): acts upstream of or within, IGI with HTA9 PMID:20079334
